# NADH dehydrogenase activity

Organism: Xenopus tropicalis
Source: Gene Ontology annotations
Aspect: molecular function
Evidence codes: IBA biological aspect of ancestor

Catalysis of the reaction: NADH + H+ + acceptor = NAD+ + reduced acceptor.

Genes annotated directly: contributes to, IBA (4):
mt-nd4 ndufv2 mt-nd1 ndufs8

Further genes annotated to more specific terms (14):
mt-nd2, mt-nd3, mt-nd4l, mt-nd5, mt-nd6, ND3, ndufa10, ndufs1, ndufs2, ndufs3, ndufs7, ndufv1, nqo1, rtn4ip1

Identifier: GO:0003954
Parent terms: is a oxidoreductase activity, acting on NAD(P)H
Child terms with annotated genes: NADH dehydrogenase (ubiquinone) activity (16); NADH dehydrogenase (quinone) (non-electrogenic) activity (2)
